GOBP_CARDIAC_RIGHT_VENTRICLE_MORPHOGENESIS
Homo sapiens, MSigDB 2026.2.Hs, GO biological process

cardiac right ventricle morphogenesis

Exact source: GO:0003215

Members (15):
HAND2, FOXH1, TBX20, HEY2, ZFPM2, BMPR1A, NKX2-5, JAG1, SOX4, SEMA3C, GATA4, TGFB2, GATA3, HAND1, ISL1
